Organism: Homo sapiens
Source: Harmonizome dataset ENCODE Transcription Factor Binding Site Profiles (part 2 of 4)
Set type: transcription factor binding site profile
Association: gene-transcription factor binding site profile associations by binding of transcription factor near transcription start site of gene in cell line
Measurement: transcription factor DNA-binding by ChIP-seq

Genes, continued:
ENTREP1, ENTREP3, ENY2, EOGT, EOMES, EP300, EP400, EP400P1, EPAS1, EPB41, EPB41L2, EPB41L3, EPB41L4A, EPB41L4B, EPC1, EPC2, EPCAM, EPCIP-AS1, EPG5, EPHA10, EPHA3, EPHB4, EPHB6, EPHX3, EPM2A,
EPM2AIP1, EPN1, EPN3, EPO, EPOP, EPOR, EPRS1, EPS15, EPS15L1, EPS8, EPS8L1, ERAL1, ERAP1, ERBB2, ERBB3, ERBB4, ERBIN, ERC1, ERC2, ERC2-IT1, ERCC1, ERCC3, ERCC4, ERCC5, ERCC6,
ERCC6L2, ERCC6L2-AS1, EREG, ERF, ERG28, ERGIC1, ERGIC2, ERGIC3, ERH, ERI1, ERI2, ERI3, ERICH1, ERLEC1, ERLIN1, ERLIN2, ERMARD, ERN1, ERP29, ERP44, ERV3-1, ESCO1, ESCO2, ESD, ESF1,
ESPL1, ESR2, ESRG, ESRP1, ESRP2, ESRRA, ESS2, ESYT1, ESYT2, ETF1, ETFB, ETFDH, ETFRF1, ETHE1, ETNPPL, ETS2, ETV1, ETV2, ETV3, ETV4, ETV5, ETV6, EWSR1, EXD1, EXD2,
EXD3, EXO1, EXOC1, EXOC2, EXOC3, EXOC3-AS1, EXOC5, EXOC7, EXOC8, EXOG, EXOSC1, EXOSC3, EXOSC4, EXOSC5, EXOSC6, EXOSC7, EXOSC8, EXPH5, EXT1, EXT2, EXTL2, EXTL3, EYA3, EYA4, EZH2,
EZR, F11R, F2RL1, F3, FAAH, FAAP100, FAAP24, FABP5, FABP5P3, FADD, FADS1, FADS2, FADS3, FAF1, FAF2, FAHD1, FAHD2A, FAM110A, FAM111A, FAM114A2, FAM117A, FAM120A, FAM120AOS, FAM120B, FAM120C,
FAM131A, FAM131B, FAM133A, FAM133B, FAM13A, FAM13B, FAM149B1, FAM151B, FAM156A, FAM161A, FAM161B, FAM162A, FAM167A, FAM167B, FAM168A, FAM168B, FAM171B, FAM174A, FAM174C, FAM177A1, FAM185A, FAM201A, FAM204A, FAM20B, FAM216A,
FAM219A, FAM219B, FAM221A, FAM222A, FAM227B, FAM229B, FAM234A, FAM241A, FAM241B, FAM24A, FAM3C, FAM47E, FAM53B, FAM53C, FAM76A, FAM76B, FAM78B, FAM81A, FAM86EP, FAM86FP, FAM86HP, FAM89B, FAM8A1, FAM91A1, FAN1,
FANCA, FANCB, FANCD2, FANCE, FANCF, FANCG, FANCI, FANCM, FANK1, FAR1, FARP1, FARS2, FARSA, FARSB, FAS, FAS-AS1, FASN, FASTK, FASTKD1, FASTKD2, FASTKD3, FASTKD4, FASTKD5, FAT1, FAT4,
FAU, FBF1, FBH1, FBL, FBLL1, FBN1, FBN3, FBXL12, FBXL13, FBXL14, FBXL15, FBXL17, FBXL18, FBXL19-AS1, FBXL2, FBXL20, FBXL3, FBXL4, FBXL5, FBXL6, FBXL7, FBXL9P, FBXO10, FBXO15, FBXO16,
FBXO17, FBXO2, FBXO21, FBXO22, FBXO24, FBXO25, FBXO27, FBXO28, FBXO3, FBXO30, FBXO31, FBXO32, FBXO33, FBXO36, FBXO38, FBXO44, FBXO45, FBXO46, FBXO48, FBXO5, FBXO8, FBXO9, FBXW11, FBXW2, FBXW5,
FBXW7, FBXW8, FBXW9, FCF1, FCGRT, FCSK, FDFT1, FDPS, FDX1, FDX2, FDXACB1, FDXR, FEM1B, FEM1C, FEN1, FERMT2, FERRY3, FEZ1, FEZ2, FEZF1, FGD6, FGF11, FGF12, FGF14, FGF14-IT1,
FGF18, FGF19, FGF2, FGF20, FGF22, FGF8, FGFBP3, FGFR1, FGFR1OP2, FGFR2, FGFR4, FH, FHAD1, FHIP1A, FHIP1B, FHL3, FHOD1, FIBCD1, FIBP, FICD, FIG4, FIGN, FIGNL1, FIRRM, FIS1,
FITM2, FIZ1, FKBP10, FKBP14, FKBP15, FKBP1A, FKBP1A-SDCBP2, FKBP2, FKBP3, FKBP4, FKBP5, FKBPL, FKRP, FKTN, FLAD1, FLCN, FLII, FLJ13224, FLJ22184, FLJ33534, FLJ37035, FLJ42351, FLJ44511, FLNC, FLOT2,
FLRT2, FLT1, FLVCR1, FLVCR1-DT, FLYWCH1, FLYWCH2, FMNL2, FMO5, FN1, FN3KRP, FNBP1L, FNBP4, FNDC11, FNDC3A, FNDC3B, FNDC8, FNIP1, FNIP2, FNTA, FNTB, FOS, FOSB, FOSL1, FOSL2, FOXA3,
FOXB1, FOXD3, FOXH1, FOXI3, FOXJ1, FOXJ2, FOXJ3, FOXM1, FOXN2, FOXN3, FOXO1, FOXO3, FOXO4, FOXP1, FOXP2, FOXP4, FOXRED1, FPGS, FRAS1, FRAT1, FRAT2, FREM2, FRG1, FRMD6-AS1, FRS2,
FRS3, FRY, FRYL, FSAF1, FSIP1, FSTL1, FSTL4, FSTL5, FTL, FTO, FTSJ3, FUBP1, FUBP3, FUCA1, FUCA2, FUS, FUT2BP, FUT9, FUZ, FXR1, FXR2, FXYD6, FXYD6-FXYD2, FXYD7, FYN,
FZD1, FZD2, FZD3, FZD4, FZD5, FZD7, FZR1, G2E3, G3BP1, G3BP2, G6PC3, G6PD, GAB1, GAB2, GABARAP, GABARAPL1, GABARAPL2, GABPA, GABPB1, GABPB1-IT1, GABPB2, GABRA1, GABRB1, GABRB3, GABRD,
GAD2, GADD45A, GADD45B, GADD45G, GADD45GIP1, GAK, GAL3ST4, GALC, GALE, GALK2, GALNS, GALNT10, GALNT11, GALNT13, GALNT16, GALNT2, GALNT3, GALNT4, GALNT6, GALNT7, GALT, GAN, GANAB, GANC, GAP43,
GAPDH, GAPVD1, GAR1, GAREM1, GARIN5A, GARRE1, GARS1, GART, GAS1, GAS2, GAS2L3, GAS5, GATAD1, GATAD2A, GATAD2B, GATB, GATC, GATD3, GBA1, GBA1LP, GBA2, GBE1, GBF1, GCA, GCAT,
GCC1, GCC2, GCDH, GCH1, GCHFR, GCLC, GCLM, GCN1, GCSH, GDAP1, GDAP1L1, GDAP2, GDE1, GDF1, GDF11, GDI1, GDI2, GDPD5, GDPGP1, GEMIN5, GEMIN6, GEMIN7, GEMIN8, GEMIN8P4, GEN1,
GET3, GET4, GFER, GFI1B, GFM1, GFM2, GFOD1, GFOD2, GFOD3P, GFPT1, GFUS, GGA1, GGA2, GGA3, GGCX, GGH, GGN, GGNBP2, GGPS1, GGT7, GGTA1P, GHITM, GHR, GHSR, GID4,
GID8, GIGYF2, GIMAP5, GIN1, GINM1, GINS1, GINS2, GINS4, GIT1, GIT2, GJA1, GJA10, GJC1, GJD2, GK, GKAP1, GLA, GLB1L, GLB1L2, GLB1L3, GLCCI1, GLCE, GLDC, GLE1, GLG1,
GLI1, GLI3, GLI4, GLIS3, GLMN, GLMP, GLOD4, GLRA1, GLRA2, GLRA3, GLRX2, GLRX3, GLRX5, GLS, GLT8D1, GLTPD2, GLUD1, GLUL, GLYCTK, GLYR1, GMCL1, GMDS, GMFB, GMIP, GMNN,
GMPPA, GMPPB, GMPR2, GMPS, GNA11, GNA13, GNAI1, GNAI3, GNAL, GNAO1, GNAO1-AS1, GNAQ, GNB2, GNB4, GNG10, GNG12, GNG3, GNG4, GNG5, GNG8, GNL2, GNL3, GNMT, GNPAT, GNPNAT1,
GNPTG, GNRHR2, GNS, GOLGA1, GOLGA2, GOLGA3, GOLGA4, GOLGA5, GOLGA7, GOLGA7B, GOLGB1, GOLIM4, GOLM2, GOLPH3, GOLPH3L, GOLT1A, GOLT1B, GON7, GOPC, GORASP1, GORASP2, GOSR1, GOSR2, GOT1, GOT2,
GPAA1, GPALPP1, GPAM, GPAT3, GPAT4, GPATCH1, GPATCH11, GPATCH2, GPATCH2L, GPATCH3, GPATCH4, GPBAR1, GPBP1, GPBP1L1, GPC1, GPC2, GPC4, GPC6, GPHN, GPHRA, GPHRB, GPM6A, GPN1, GPN2, GPN3,
GPR107, GPR108, GPR137, GPR137C, GPR148, GPR153, GPR158, GPR161, GPR162, GPR176, GPR19, GPR26, GPR3, GPR37, GPR6, GPR78, GPR83, GPRASP3, GPRC5A, GPRC5B, GPRC5C, GPRIN1, GPRIN2, GPS1, GPS2,
GPSM2, GPT2, GPX1, GPX4, GRAMD1A, GRB2, GRB7, GRHL2, GRHL3, GRIA2, GRID1, GRID2, GRIN1, GRIN2B, GRIN3A, GRIN3B, GRINA, GRK3, GRK4, GRK5, GRM1, GRM2, GRM3, GRM4, GRM5,
GRN, GRPEL1, GRPEL2, GRSF1, GRTP1, GRWD1, GSDMD, GSE1, GSK3A, GSK3B, GSN, GSPT1, GSS, GSTCD, GSTM2, GSTP1, GSTZ1, GSX1, GTF2A1, GTF2A2, GTF2B, GTF2E1, GTF2E2, GTF2F1, GTF2F2,
GTF2H1, GTF2H3, GTF2I, GTF3C1, GTF3C2, GTF3C4, GTF3C5, GTPBP10, GTPBP2, GTPBP3, GTPBP4, GTSE1, GTSE1-DT, GUCD1, GUCY1A2, GUF1, GUK1, GULP1, GUSB, GUSBP11, GUSBP2, GYG1, GYS1, GZF1, H1-10,
H1-10-AS1, H1-2, H1-3, H1-4, H1-5, H2AC11, H2AC12, H2AC13, H2AC16, H2AC17, H2AC20, H2AC21, H2AC25, H2AC4, H2AC6, H2AC7, H2AC8, H2AJ, H2AX, H2AZ1, H2AZ2, H2BC10, H2BC11, H2BC12, H2BC13,
H2BC17, H2BC21, H2BC26, H2BC4, H2BC5, H2BC6, H2BC7, H2BC8, H2BC9, H3-3A, H3-3B, H3C1, H3C10, H3C11, H3C12, H3C2, H3C4, H3C6, H3C7, H3C8, H3P6, H4C1, H4C11, H4C12, H4C13,
H4C16, H4C2, H4C3, H4C4, H4C5, H4C6, H4C8, H4C9, H6PD, HABP4, HACD1, HACD2, HACE1, HACL1, HACL2, HADHA, HADHB, HAGH, HAPLN3, HAPSTR1, HAR1A, HAR1B, HARBI1, HARS1, HARS2,
HAS2, HAS2-AS1, HAS3, HASPIN, HAT1, HAUS1, HAUS2, HAUS3, HAUS5, HAUS6, HAUS7, HAUS8, HAX1, HBEGF, HBP1, HCFC1, HCFC1R1, HCFC2, HCG11, HCG18, HCN1, HCN2, HCN3, HCN4, HCST,
HDAC10, HDAC3, HDAC4, HDAC5, HDDC2, HDDC3, HDGF, HDGFL3, HDHD2, HDHD3, HDHD5-AS1, HDIP1, HDLBP, HEATR1, HEATR3, HEATR5A, HEATR5B, HEATR6, HEBP2, HECTD1, HECTD2, HECTD3, HECTD4, HELLS, HELQ,
HELZ, HEMK1, HERC1, HERC3, HERC4, HERC5, HERPUD1, HERPUD2, HES1, HES3, HES6, HES7, HESX1, HEXA, HEXA-AS1, HEXD, HEXIM1, HEXIM2, HEY1, HEY2, HFM1, HGS, HHATL, HIBADH, HIBCH,
HIF1A, HIF1A-AS2, HIF1AN, HIGD2A, HIGD2B, HIKESHI, HILPDA, HINT1, HINT2, HINT3, HIP1, HIP1R, HIPK1, HIPK2, HIPK3, HIRA, HIRIP3, HIVEP1, HIVEP2, HIVEP3, HJURP, HK2, HLA-E, HM13, HMBOX1,
HMBS, HMCES, HMGA1, HMGA2, HMGB1, HMGB2, HMGCL, HMGCS1, HMGN1, HMGN2, HMGN3, HMGN4, HMGXB3, HMGXB4, HMMR, HMOX1, HMOX2, HNRNPA0, HNRNPA1, HNRNPA1L2, HNRNPA1P10, HNRNPA2B1, HNRNPA3, HNRNPAB, HNRNPD,
HNRNPDL, HNRNPF, HNRNPH1, HNRNPH2, HNRNPH3, HNRNPK, HNRNPL, HNRNPLL, HNRNPR, HNRNPU, HNRNPUL1, HNRNPUL2, HNRNPUL2-BSCL2, HOATZ, HOMER1, HOMER3, HOOK2, HOOK3, HP1BP3, HPCA, HPCAL1, HPD, HPDL, HPF1, HPGD,
HPS1, HPS3, HPS4, HPS5, HPS6, HPSE, HPSE2, HRAS, HRH2, HRH3, HROB, HS1BP3, HS2ST1, HS3ST2, HS3ST3A1, HS3ST3B1, HS3ST4, HSBP1, HSBP1L1, HSCB, HSD11B1L, HSD17B12, HSD17B14, HSD17B4, HSDL1,
HSDL2, HSF1, HSF2BP, HSP90AA1, HSP90AB1, HSP90B1, HSPA13, HSPA14, HSPA1L, HSPA4, HSPA4L, HSPA5, HSPA8, HSPA9, HSPB1, HSPB6, HSPB9, HSPBAP1, HSPBP1, HSPD1, HSPE1, HSPE1-MOB4, HSPH1, HTR1A, HTR1B,
HTR5A, HTR7, HTRA2, HTRA4, HTT, HTT-AS, HUS1, HUWE1, HYAL2, HYCC1, HYCC2, HYDIN, HYOU1, HYPK, IARS1, IARS2, IBTK, ICA1L, ICAM1, ICAM5, ICE1, ICE2, ICOSLG, ID1, ID2,
ID3, ID4, IDE, IDH1, IDH2, IDH3A, IDH3G, IDI1, IDNK, IDUA, IER2, IER3, IER5, IER5L, IFFO1, IFFO2, IFI27L1, IFI27L2, IFIT5, IFITM3, IFNAR1, IFNGR1, IFRD2, IFT122, IFT140,
IFT172, IFT20, IFT22, IFT25, IFT38, IFT43, IFT46, IFT52, IFT54, IFT56, IFT57, IFT70A, IFT70B, IFT74, IFT80, IFT81, IFT88, IFTAP, IGDCC3, IGDCC4, IGF1R, IGF2BP1, IGF2BP3, IGF2R, IGFBP2,
IGFBP6, IGFLR1, IGHMBP2, IGSF9, IGSF9B, IK, IKBIP, IKBKB, IKZF2, IKZF5, IL11RA, IL12RB2, IL15, IL17D, IL17RB, IL17RC, IL27RA, IL4I1, IL6ST, ILF2, ILF3, ILK, ILKAP, IMMP2L, IMMT,
IMP3, IMP4, IMPA2, IMPACT, IMPDH2, INA, INAFM1, INCA1, INCENP, ING1, ING2, ING3, ING4, ING5, INHBE, INIP, INKA1, INKA2, INO80, INO80B, INO80B-WBP1, INO80C, INO80D, INO80E, INPP1,
INPP4A, INPP5A, INPP5B, INPP5E, INPP5F, INPP5K, INPPL1, INSIG1, INSIG2, INSM2, INSR, INTS1, INTS12, INTS13, INTS14, INTS15, INTS2, INTS3, INTS4, INTS5, INTS6, INTS7, INTS8, INTS9, INTU,
INVS, IP6K1, IP6K2, IPMK, IPO11, IPO13, IPO4, IPO7, IPO8, IPO9, IPPK, IQCB1, IQCC, IQCE, IQCH, IQCK, IQGAP1, IQGAP2, IQGAP3, IQSEC1, IQSEC3, IQUB, IRAG1-AS1, IRAK1BP1, IRAK2,
IRAK4, IREB2, IRF2, IRF2BP1, IRF2BP2, IRF2BPL, IRF3, IRF9, IRGQ, IRS1, IRS2, IRX1, ISCA1, ISCA2, ISCU, ISG20, ISG20L2, ISM1, ISOC2, IST1, ISY1, ISY1-RAB43, ISYNA1, ITCH, ITFG1,
ITFG2, ITGA1, ITGA11, ITGA3, ITGA5, ITGA6, ITGAV, ITGB1BP1, ITGB3BP, ITGB5, ITGB8, ITM2B, ITM2C, ITPA, ITPKC, ITPR1, ITPRID2, ITSN1, ITSN2, IVNS1ABP, IWS1, IZUMO4, JADE1, JADE2, JAG1,
JAGN1, JAK1, JAKMIP2, JAM2, JAM3, JARID2, JAZF1, JAZF1-AS1, JHY, JKAMP, JMJD1C, JMJD4, JMJD6, JMJD7, JMJD7-PLA2G4B, JMJD8, JMY, JOSD2, JPH1, JPH3, JPT1, JPT2, JRK, JRKL, JTB,
JUN, JUNB, JUND, JUP, KANK2, KANSL1L, KANSL3, KARS1, KAT2A, KAT2B, KAT5, KAT6A, KAT6B, KAT7, KAT8, KATNA1, KATNAL1, KATNAL2, KATNB1, KATNBL1, KATNIP, KAZALD1, KAZN, KBTBD13, KBTBD2,
KBTBD3, KBTBD4, KBTBD6, KBTBD8, KCMF1, KCNAB2, KCNB1, KCNC1, KCNC2, KCNC3, KCND2, KCNG3, KCNH2, KCNH4, KCNH6, KCNH7, KCNH8, KCNIP2, KCNJ10, KCNJ5, KCNK12, KCNK13, KCNK5, KCNK6, KCNMA1,
KCNN2, KCNS2, KCNS3, KCNT2, KCP, KCTD10, KCTD11, KCTD13, KCTD16, KCTD17, KCTD18, KCTD2, KCTD20, KCTD21, KCTD5, KCTD7, KCTD8, KCTD9, KDELR1, KDF1, KDM1B, KDM2A, KDM2B, KDM3B, KDM4A,
KDM4C, KDM4D, KDM5A, KDM5B, KDM6A, KDM7A, KDM8, KDR, KDSR, KEAP1, KGD4, KHDC4, KHDRBS1, KHDRBS3, KHK, KHSRP, KIAA0040, KIAA0232, KIAA0319, KIAA0319L, KIAA0408, KIAA0513, KIAA0586, KIAA0753, KIAA0825,
KIAA1143, KIAA1191, KIAA1328, KIAA1549, KIAA1614, KIAA1958, KICS2, KIDINS220, KIF11, KIF14, KIF15, KIF16B, KIF17, KIF18A, KIF18B, KIF1A, KIF1B, KIF1C, KIF20A, KIF20B, KIF22, KIF23, KIF24, KIF2A, KIF2C,
KIF3A, KIF3B, KIF3C, KIF4A, KIF5A, KIF5B, KIF5C, KIF6, KIF7, KIF9, KIFAP3, KIFBP, KIFC2, KIN, KIRREL2, KISS1R, KIT, KITLG, KIZ, KLC1, KLC2, KLC4, KLF1, KLF10, KLF12,
KLF13, KLF15, KLF16, KLF4, KLF5, KLF6, KLF9, KLHDC10, KLHDC2, KLHDC3, KLHDC4, KLHDC8B, KLHDC9, KLHL11, KLHL12, KLHL17, KLHL18, KLHL20, KLHL21, KLHL22, KLHL24, KLHL25, KLHL28, KLHL3, KLHL32,
KLHL4, KLHL5, KLHL7, KLHL8, KLLN, KMT2A, KMT2C, KMT2D, KMT2E, KMT5A, KMT5B, KMT5C, KNL1, KNOP1, KNSTRN, KNTC1, KPNA1, KPNA2, KPNA3, KPNA4, KPNA5, KPNB1, KRABD3, KRABD5, KRAS,
KREMEN2, KRI1, KRIT1, KRR1, KRT18, KRT19, KRT8, KRT86, KRTCAP2, KRTCAP3, KSR2, KTI12, KYAT1, L1CAM, L2HGDH, L3HYPDH, L3MBTL2, LACTB, LACTB2, LAGE3, LAMA1, LAMA5, LAMB2, LAMC1, LAMC2,
LAMP1, LAMP3, LAMP5, LAMTOR1, LAMTOR2, LAMTOR3, LAMTOR5, LANCL2, LAP3, LAPTM4A, LAPTM4B, LARGE1, LARGE2, LARP1B, LARP4, LARP7, LARS1, LARS2, LASP1, LATS1, LATS2, LBH, LBR, LCA5, LCA5L,
LCMT1, LCMT2, LCOR, LCORL, LDAF1, LDAH, LDB1, LDB2, LDHA, LDHB, LDLR, LEF1, LEKR1, LEMD2, LEMD3, LENG1, LENG8, LEPR, LEPROT, LETM1, LETM2, LETMD1, LGALS1, LGALSL, LGI4,
LGR4, LGR6, LHFPL2, LHFPL4, LHFPL5, LHPP, LHX3, LHX4, LIAT1, LIF, LIG1, LIG3, LIG4, LIMD2, LIMK1, LIMK2, LIN28A, LIN37, LIN52, LIN54, LIN7A, LIN7C, LIN9, LINC00235, LINC00240,
LINC00265, LINC00273, LINC00324, LINC00339, LINC00467, LINC00471, LINC00472, LINC00473, LINC00475, LINC00485, LINC00526, LINC00612, LINC01011, LINC01465, LINC01547, LINC02716, LINC03033, LINGO1, LINS1, LIPG, LLGL1, LLGL2, LLPH, LMAN1, LMAN2,
LMAN2L, LMBR1, LMBR1L, LMBRD1, LMBRD2, LMF2, LMLN, LMNA, LMNB1, LMNB2, LMNTD2, LMO3, LMO4, LMTK2, LMX1B, LNP1, LNPEP, LNPK, LNX1, LNX2, LOC100128164, LOC100128398, LOC100128531, LOC100129518, LOC100129917,
LOC100130451, LOC100130691, LOC100130950, LOC100130987, LOC100131496, LOC100131564, LOC100131691, LOC100132356, LOC100132891, LOC100133315, LOC100134368, LOC100268168, LOC100270746, LOC100272217, LOC100287015, LOC100287036, LOC100287042, LOC100287944, LOC100288748, LOC100288842, LOC100288846, LOC100288911, LOC100288974, LOC100289230, LOC100289361,
LOC100294362, LOC100379224, LOC100499489, LOC100505622, LOC100505666, LOC100506023, LOC100506083, LOC100506368, LOC100506469, LOC100506713, LOC100506746, LOC100506804, LOC100507217, LOC100507250, LOC100507462, LOC100507557, LOC100507564, LOC100630918, LOC113230, LOC143666, LOC145783, LOC146513, LOC148413, LOC148709, LOC150776,
LOC151174, LOC200726, LOC256880, LOC283335, LOC284023, LOC284080, LOC286059, LOC286190, LOC339874, LOC344967, LOC374443, LOC389247, LOC389705, LOC400927, LOC401052, LOC440434, LOC440600, LOC440700, LOC554206, LOC642361, LOC642852, LOC643339, LOC643387, LOC643770, LOC643923,
LOC644656, LOC644961, LOC646626, LOC646762, LOC646903, LOC648987, LOC652276, LOC728323, LOC728392, LOC728613, LOC728743, LOC728752, LOC729911, LOC81691, LOH12CR2, LONP1, LONP2, LONRF1, LOXL1, LOXL2, LOXL3, LPAR2, LPCAT2, LPCAT3, LPCAT4,
LPGAT1, LPIN1, LPIN2, LPIN3, LPP, LPP-AS2, LPXN, LRATD2, LRBA, LRCH1, LRCH2, LRCH3, LRCH4, LRFN3, LRFN4, LRFN5, LRGUK, LRIG1, LRIG2, LRP1, LRP10, LRP11, LRP12, LRP1B, LRP2,
LRP4, LRP6, LRP8, LRPAP1, LRPPRC, LRR1, LRRC1, LRRC10B, LRRC14, LRRC23, LRRC24, LRRC26, LRRC27, LRRC28, LRRC3, LRRC32, LRRC34, LRRC37A3, LRRC40, LRRC41, LRRC42, LRRC45, LRRC46, LRRC47, LRRC49,
LRRC4C, LRRC52, LRRC56, LRRC57, LRRC58, LRRC59, LRRC73, LRRC8A, LRRC8D, LRRFIP1, LRRFIP2, LRRIQ1, LRRN1, LRRTM3, LRSAM1, LRTM2, LRTOMT, LRWD1, LSG1, LSM1, LSM10, LSM11, LSM14B, LSM4, LSM5,
LSM7, LSR, LSS, LTA4H, LTAP1, LTK, LTN1, LTO1, LTV1, LUC7L, LUC7L3, LUZP1, LXN, LYAR, LYN, LYPD3, LYPLA2, LYRM2, LYRM4, LYRM7, LYSET, LYSMD1, LYSMD2, LYSMD3, LYSMD4,
LYST, LZIC, LZTFL1, LZTS2, M6PR, MAB21L2, MACF1, MACIR, MACO1, MACROD1, MACROD2, MACROH2A1, MAD2L1, MAD2L1BP, MAD2L2, MADD, MAEA, MAF, MAF1, MAFA, MAFB, MAFF, MAFG, MAFG-AS1, MAGED2,
MAGEF1, MAGI1, MAGI2, MAGI2-AS3, MAGI3, MAGOH, MAGOHB, MAIP1, MAK, MAK16, MALAT1, MALSU1, MALT1, MAML1, MAML2, MAML3, MAMSTR, MAN1A2, MAN1B1, MAN2A1, MAN2A2, MAN2B1, MAN2B2, MAN2C1, MANBA,
MANBAL, MANEAL, MANF, MAP10, MAP1A, MAP1B, MAP1LC3B, MAP1LC3C, MAP2K2, MAP2K4, MAP2K5, MAP2K7, MAP3K1, MAP3K10, MAP3K11, MAP3K12, MAP3K13, MAP3K3, MAP3K4, MAP3K7, MAP3K8, MAP3K9, MAP4, MAP4K1, MAP4K4,
MAP7, MAP7D1, MAP9, MAPDA, MAPK11, MAPK14, MAPK15, MAPK1IP1L, MAPK4, MAPK6, MAPK7, MAPK8IP1, MAPK8IP2, MAPK8IP3, MAPK9, MAPKAP1, MAPKAPK2, MAPKAPK3, MAPKAPK5, MAPKAPK5-AS1, MAPKBP1, MAPRE1, MAPRE2, MAPRE3, MARCHF1,
MARCHF10, MARCHF11, MARCHF3, MARCHF4, MARCHF5, MARCHF6, MARCHF7, MARCHF8, MARCHF9, MARCKS, MARF1, MARK1, MARK2, MARK3, MARS1, MARS2, MARVELD1, MARVELD2, MARVELD3, MAST1, MASTL, MAT2A, MAT2B, MATCAP1, MATCAP2,
MATR3, MAU2, MAVS, MAX, MAZ, MB21D2, MBD1, MBD3, MBD4, MBD5, MBD6, MBIP, MBLAC1, MBLAC2, MBNL1, MBOAT7, MBTD1, MBTPS1, MBTPS2, MC1R, MCAM, MCAT, MCCC1, MCCC2, MCEE,
MCF2L2, MCFD2, MCL1, MCM10, MCM3, MCM3AP, MCM3AP-AS1, MCM4, MCM5, MCM6, MCM7, MCM8, MCMBP, MCOLN1, MCPH1, MCRIP1, MCRIP2, MCRS1, MCTP1, MCTS1, MCTS2, MCUB, MCUR1, MDC1, MDFI,
MDH1, MDH1B, MDH2, MDK, MDM2, MDM4, MDN1, MDP1, MEA1, MEAF6, MECOM, MECR, MED1, MED10, MED11, MED12, MED12L, MED13, MED13L, MED14, MED15, MED17, MED19, MED20, MED21,
MED22, MED23, MED25, MED26, MED28, MED29, MED30, MED31, MED4, MED8, MED9, MEF2A, MEF2D, MEGF10, MEGF11, MEGF6, MEGF8, MEGF9, MEIG1, MEIS1, MELK, MEMO1, MEN1, MEOX2, MEPCE,
MERTK, MET, METAP1, METAP1D, METAP2, METTL1, METTL14, METTL15, METTL16, METTL17, METTL18, METTL21A, METTL23, METTL25, METTL25B, METTL26, METTL2B, METTL3, METTL4, METTL5, METTL6, METTL8, METTL9, MEX3A, MEX3B,
MEX3C, MEX3D, MFAP1, MFAP3, MFGE8, MFHAS1, MFN1, MFN2, MFSD1, MFSD11, MFSD12, MFSD6, MFSD8, MGA, MGAT1, MGAT2, MGAT4B, MGAT5B, MGC12916, MGC16275, MGC45800, MGC72080, MGME1, MGRN1, MGST3,
MIA2, MIA3, MIAT, MIB2, MICAL1, MICAL2, MICALL2, MICOS10, MICOS10-NBL1, MICOS13, MICU1, MICU2, MICU3, MID1IP1, MIDEAS, MIDN, MIEF1, MIEF2, MIEN1, MIER1, MIER3, MIF, MIF4GD, MIGA1, MIGA2,
MIIP, MIMS1, MINAR1, MINDY2, MINDY3, MINDY4, MINK1, MINPP1, MIPEP, MIR106A, MIR1181, MIR1204, MIR1224, MIR1225, MIR1227, MIR124-1, MIR124-2, MIR1253, MIR1257, MIR1258, MIR125A, MIR1260B, MIR1281, MIR1282, MIR1292,
MIR130A, MIR130B, MIR132, MIR135B, MIR141, MIR148A, MIR152, MIR153-1, MIR1538, MIR1539, MIR17, MIR17HG, MIR181C, MIR181D, MIR18A, MIR18B, MIR1908, MIR191, MIR1914, MIR1915, MIR1915HG, MIR193A, MIR193B, MIR19A, MIR19B2,
MIR200C, MIR20A, MIR20B, MIR21, MIR2110, MIR212, MIR22, MIR2276, MIR2277, MIR22HG, MIR25, MIR2861, MIR301B, MIR302A, MIR302B, MIR302C, MIR302D, MIR3124, MIR3131, MIR3143, MIR3153, MIR3155A, MIR3155B, MIR3158-1, MIR3158-2,
MIR3175, MIR3178, MIR3188, MIR3190, MIR3191, MIR3193, MIR3199-1, MIR3199-2, MIR320A, MIR330, MIR345, MIR34B, MIR34C, MIR3610, MIR3613, MIR3615, MIR3621, MIR3648-1, MIR3651, MIR3652, MIR3654, MIR3655, MIR3656, MIR3661, MIR3665,
MIR367, MIR3678, MIR3684, MIR3687-1, MIR375, MIR378D2, MIR3912, MIR3913-1, MIR3913-2, MIR3925, MIR3939, MIR3944, MIR3960, MIR425, MIR4258, MIR4281, MIR4323, MIR4426, MIR4434, MIR4442, MIR4449, MIR4453, MIR4453HG, MIR4466, MIR4469,
MIR4488, MIR4492, MIR449C, MIR4500HG, MIR4505, MIR4515, MIR4519, MIR4520-1, MIR4520-2, MIR4521, MIR4522, MIR4523, MIR4526, MIR4530, MIR4638, MIR4651, MIR4658, MIR4664, MIR4665, MIR4674, MIR4678, MIR4687, MIR4690, MIR4708, MIR4716,
MIR4727, MIR4729, MIR4733, MIR4734, MIR4754, MIR4781, MIR4784, MIR4795, MIR484, MIR611, MIR618, MIR632, MIR636, MIR638, MIR639, MIR647, MIR658, MIR659, MIR663A, MIR7-3, MIR7-3HG, MIR760, MIR762, MIR92B, MIR933,
MIR937, MIR99B, MIRLET7E, MIRLET7I, MIS18A, MIS18BP1, MITD1, MITF, MIX23, MIXL1, MKI67, MKKS, MKNK1, MKNK2, MKRN1, MKRN2, MKS1, MLEC, MLF2, MLH1, MLLT10, MLLT11, MLLT3, MLLT6, MLST8

Gene set: SIN3A_H1-hESC_hg19_1
